cognition
Macaca mulatta, Gene Ontology annotations

The operation of the mind by which an organism becomes aware of objects of thought or perception; it includes the mental activities associated with thinking, learning, and memory.

Identifier: GO:0050890
Parent terms: is a nervous system process
Child terms with annotated genes: learning or memory (87); sensory processing (2)
Aspect: biological process
Evidence codes: IBA biological aspect of ancestor; IEA electronic annotation; ISS sequence or structural similarity

Genes annotated directly (5):
- APP (amyloid beta precursor protein): acts upstream of or within, ISS
- BGLAP (bone gamma-carboxyglutamate protein): involved in, ISS
- CHRNA7 (cholinergic receptor nicotinic alpha 7 subunit): involved in, IEA; ISS
- PTCHD1 (patched domain containing 1): involved in, IBA; IEA
- TH (tyrosine hydroxylase): involved in, IBA

Genes annotated directly: involved in, IEA (37):
- GRM5 (glutamate metabotropic receptor 5)
- NIPBL (NIPBL cohesin loading factor)
- TUSC3 (tumor suppressor candidate 3)
- STRA6 (signaling receptor and transporter of retinol STRA6)
- CTNS (cystinosin, lysosomal cystine transporter)
- HOXA1 (homeobox A1)
- SHANK2 (SH3 and multiple ankyrin repeat domains 2)
- CHRNB2 (cholinergic receptor nicotinic beta 2 subunit)
- GPR155 (G protein-coupled receptor 155)
- SHANK1 (SH3 and multiple ankyrin repeat domains 1)
- SHANK3 (SH3 and multiple ankyrin repeat domains 3)
- LHCGR (luteinizing hormone/choriogonadotropin receptor)
- TAAR5 (trace amine associated receptor 5)
- RP9 (RP9 pre-mRNA splicing factor)
- SLC1A4 (solute carrier family 1 member 4)
- CHMP2B (charged multivesicular body protein 2B)
- SHROOM4 (shroom family member 4)
- C11H12orf57 (chromosome 11 C12orf57 homolog)
- SETD5 (SET domain containing 5)
- MAGT1 (magnesium transporter 1)
- GPR158 (G protein-coupled receptor 158)
- METTL23 (methyltransferase like 23)
- CYFIP1 (cytoplasmic FMR1 interacting protein 1)
- LINS1 (lines homolog 1)
- CUX2 (cut like homeobox 2)
- TMPRSS11E (transmembrane serine protease 11E)
- MAMU-DRA (major histocompatibility complex, class II, DR alpha)
- JAKMIP1 (janus kinase and microtubule interacting protein 1)
- CHD7 (chromodomain helicase DNA binding protein 7)
- SOBP (sine oculis binding protein homolog)
- DGCR2 (DiGeorge syndrome critical region gene 2)
- DOP1B (DOP1 leucine zipper like protein B)
- LOC694289
- CHRM1 (cholinergic receptor muscarinic 1)
- NF1 (neurofibromin 1)
- C5AR1 (complement C5a receptor 1)
- ST3GAL4 (ST3 beta-galactoside alpha-2,3-sialyltransferase 4)

Further genes annotated to more specific terms (78):
- A0A5F8A6M6
- ADCY3 (adenylate cyclase 3)
- AGER (advanced glycosylation end-product specific receptor)
- APOE (apolipoprotein E)
- ATAD1 (ATPase family AAA domain containing 1)
- ATXN1 (ataxin 1)
- ATXN1L (ataxin 1 like)
- B2M (beta-2-microglobulin)
- BLOC1S6 (biogenesis of lysosomal organelles complex 1 subunit 6)
- BRSK1 (BR serine/threonine kinase 1)
- CALB1 (calbindin 1)
- CAMK2N1 (calcium/calmodulin dependent protein kinase II inhibitor 1)
- CAMK4 (calcium/calmodulin dependent protein kinase IV)
- CCL11 (C-C motif chemokine ligand 11)
- CHRD (chordin)
- CIC (capicua transcriptional repressor)
- CLN3 (CLN3 lysosomal/endosomal transmembrane protein, battenin)
- CLSTN2 (calsyntenin 2)
- CNTNAP2 (contactin associated protein 2)
- CPEB3 (cytoplasmic polyadenylation element binding protein 3)
- DEAF1 (DEAF1 transcription factor)
- DRD1 (dopamine receptor D1)
- DRD2 (dopamine receptor D2)
- EGFR (epidermal growth factor receptor)
- EGR1 (early growth response 1)
- EIF4EBP2 (eukaryotic translation initiation factor 4E binding protein 2)
- EN1 (engrailed homeobox 1)
- EP300 (E1A binding protein p300)
- EPHB2 (EPH receptor B2)
- FOXB1 (forkhead box B1)
- FOXO6 (forkhead box O6)
- GATM (glycine amidinotransferase)
- GHSR (growth hormone secretagogue receptor)
- GPR88 (G protein-coupled receptor 88)
- GPRASP3 (G protein-coupled receptor associated sorting protein family member 3)
- GRIN2A (glutamate ionotropic receptor NMDA type subunit 2A)
- GRIN2B (glutamate ionotropic receptor NMDA type subunit 2B)
- HTT (huntingtin)
- JPH3 (junctophilin 3)
- LDLR (low density lipoprotein receptor)
- LGMN (legumain)
- LRRN4 (leucine rich repeat neuronal 4)
- MAP1A (microtubule associated protein 1A)
- MAPK8IP2 (mitogen-activated protein kinase 8 interacting protein 2)
- MDK (midkine)
- MECP2 (methyl-CpG binding protein 2)
- MME (membrane metalloendopeptidase)
- NDST1 (N-deacetylase and N-sulfotransferase 1)
- NETO1 (neuropilin and tolloid like 1)
- NEUROG1 (neurogenin 1)
- NFATC4 (nuclear factor of activated T cells 4)
- NLGN3 (neuroligin 3)
- NLGN4X (neuroligin 4 X-linked)
- NOG (noggin)
- NPAS4 (neuronal PAS domain protein 4)
- NRXN1 (neurexin 1)
- NRXN2 (neurexin 2)
- NRXN3 (neurexin 3)
- NTRK2 (neurotrophic receptor tyrosine kinase 2)
- PLCB1 (phospholipase C beta 1)
- PLK2 (polo like kinase 2)
- PRNP (prion protein)
- PSEN1 (presenilin 1)
- PTN (pleiotrophin)
- RAPGEF3 (Rap guanine nucleotide exchange factor 3)
- RELN (reelin)
- RGS14 (regulator of G protein signaling 14)
- S100B (S100 calcium binding protein B)
- SHISA7 (shisa family member 7)
- SLC1A1 (solute carrier family 1 member 1)
- SLC8A2 (solute carrier family 8 member A2)
- SLC8A3 (solute carrier family 8 member A3)
- SYNJ1 (synaptojanin 1)
- SYT11 (synaptotagmin 11)
- TAFA2 (TAFA chemokine like family member 2)
- TIFAB (TIFA inhibitor)
- TUBA4A (tubulin alpha 4a)
- YTHDF1 (YTH N6-methyladenosine RNA binding protein F1)
